Organism: Mus musculus
Source: MSigDB 2026.2.Mm, GO biological process

Members (5):
- Lck (lck proto-oncogene, Src family tyrosine kinase)
- Cd70 (CD70 antigen)
- Cd27 (CD27 antigen)
- Ptpn6 (protein tyrosine phosphatase, non-receptor type 6)
- Traf2 (TNF receptor-associated factor 2)

Gene set: GOBP_CD27_SIGNALING_PATHWAY
CD27 signaling pathway
Exact source: GO:0160162
